microRNA set: Impa1
Species: Mus musculus
Database: miEAA, miRTarBase mature

microRNAs (2):
mmu-miR-340-5p mmu-miR-9-5p
